Organism: Mus musculus
Source: MSigDB 2026.2.Mm, Mammalian Phenotype Ontology

Members (13):
- Traf6 (TNF receptor-associated factor 6)
- Psph (phosphoserine phosphatase)
- Prmt7 (protein arginine N-methyltransferase 7)
- Rpgrip1l (Rpgrip1-like)
- Actn4 (actinin alpha 4)
- Adamts3 (ADAM metallopeptidase with thrombospondin type 1 motif 3)
- 4933434E20Rik
- Setd5 (SET domain containing 5)
- Exoc3l2 (exocyst complex component 3-like 2)
- Chtop (chromatin target of PRMT1)
- B9d2 (B9 protein domain 2)
- Sh3pxd2a (SH3 and PX domains 2A)
- Zmynd11 (zinc finger, MYND domain containing 11)

Gene set: MP_ABNORMAL_DUCTUS_VENOSUS_VALVE_TOPOLOGY
abnormal position of the valve present on the right side of the ductus venosus at the site of the junction with the inferior vena cava
Exact source: MP:0013878
